# Human adenovirus 54 polymerase

Organism: Homo sapiens
Source: Enrichr library Virus-Host PPI P-HIPSTer 2020
Set type: human proteins that interact, or are predicted to interact, with a virus or viral protein
Resource: http://phipster.org/

Genes (14):
BAG3, BRCA1, CSNK2A1, ELAVL1, ESR1, FN1, GRB2, RB1, SUMO1, SUMO2, UBC, VCAM1, YWHAG, YWHAZ
